Transcription factor: ZNF280C (zinc finger protein 280C)
Species: Homo sapiens
Database: ChEA3 tissue library, all tissues
Content: genes co-expressed with the factor in samples of this tissue

Co-expressed genes (300):
ZNF562, ASS1P5, GCNT2P1, CICP19, RP11-747H7.1, TUBB8P1, MMP20, RBM17P2, RP11-1148O4.1, OFD1P17, CDC42EP3P1, RP11-420J11.1, RP4-738P11.4, MAN1A2P1, AC073135.8, CICP6, MARK2P8, CEP78, PPP1R8P1, DUXAP1, VWC2, AWAT1, RP11-641C17.4, CKBP1, TMCC3,
RP11-298A10.1, CNGA1, COX4I1P1, GABRA6, RP11-487I5.4, RPS15AP36, FBXO47, AC005758.1, SGCD, SLC26A5, OPN5, CTD-2012B7.1, ZNF969P, RP11-479F13.1, RP11-351O1.4, CTD-3233P19.8, PIWIL2, RP11-206P5.2, RP1-102G20.4, CTD-2353N24.1, AC007679.4, RPS4XP21, SSX6P, SPHK2, RP11-478H16.1,
MTCYBP21, ACER2, LGI1, OVOL3, VAX1, AEN, B3GNT5, ZSCAN22, R3HDM2P2, TFAMP1, RP11-570L14.1, TDRD5, SDHDP6, ENPP7P14, ADAD1, CDC27, RP11-346J10.2, RP11-345I18.4, CCDC144A, RPS20P4, ADAMTS20, MRRF, NIM1K, NANOGNB, ZNF780A,
CFAP263, RP11-306K13.1, ZFYVE19, IL5RA, TMPRSS7, TVP23BP1, RP11-166J22.1, GDPD3, RP11-927P21.12, ADCY10P1, CYP4F22, HTR5A, SLCO5A1, RPS23P5, TNN, CTD-2372A4.1, MARVELD3, PKMP4, SLC9A7P1, GTF2A1L, CDC27P1, NPIPB8, AP005901.1, RP11-141P6.1, GAL3ST2,
CTD-2649C14.1, MYH16, VN1R7P, ESCO2, NR5A2, SMPD4P1, AC139085.2, TPRXL, KIF15, MGAT4D, NEBL, PPIAP32, ZNF92, SRSF3, PPIL4, ZNF627, FRRS1L, GDAP1, ATP5F1AP10, RP11-1212A22.7, ALG11, BMS1P1, REC114, ZNF821, NOPCHAP1,
RP11-456N14.6, EFCAB3, SPATA45, RP11-61L23.2, C5orf63, CCNB3, FMO1, CCDC60, MAD2L1, SNX31, NLRP9, PPIP5K2, DLGAP5, CCDC138, TRIM59, ZC3H12B, TAFA4, YAP1, ALG10, GDF9, RP11-455G16.1, OTX2, TUBB8P7, RPS2P45, ICE2,
CTD-2298J14.1, RP3-454G6.2, TTK, NLRP5, NLRP13, SOHLH2, ZNF195, SGO2, TTC5, PHB1P19, GEMIN5, CDK7, C11orf40, ZNF840P, CENPE, PTBP2, OOEP, WEE2, NLRP4, WDR41, NLRP11, EBLN1, TUBB8, LTO1, KPNA7,
CDKL1, ZNF451, RBM27, EIF4E, CBX5, CHEK2, ZNF714, UNC13C, TRIM77, RAD54B, ACTL8, NAE1, CEP57L1, RP1-253B10.1, RP1-232L22__B.1, NUP35, PLSCR5, RP11-235D19.4, PROSER1, NUDCD2, NAA15, FBXW12, FBXO24, NEK1, ZNF215,
VIT, ACCSL, IQUB, RBBP4, ELMOD3, GOLGA2P8, RBM46, SSX13P, SMAD4, TUBB7P, ZAR1L, CNTN6, MRPL42, MND1, CHEK1, SKP2, CNGB3, PTTG1, ZDHHC4P1, TAT, PAIP1, REDIC1, DAOA, TUBB8P9, TET1,
CKAP2, ZNF684, BOD1, BTG4, C17orf75, FGF13, PHF6, XPNPEP3, TMEM192, NPIPB9, CUL5, TUBB8B, GGNBP1, SPICE1, KLHL15, MBTD1, PRPF40A, RP11-147I3.1, TUBB8P4, NPAT, TIGD1, FIGLA, PRR5-ARHGAP8, DYNAP, ZAR1,
SRP9, DMRTB1, GABRR3, IQCB1, SMAD2, KIF20B, SIAH1, OLA1P3, SUDS3, BCL2L10, DDX10, PABPN1L, TUBBP5, HELLS, NDUFAF4P1, IFT81, PCNX4, ZNF93, MAP1LC3BP1, ASNSP1, FAM220A, H1-1, NUP54, ZNF121, BRCA2,
EZHIP, DPPA3, NAA35, SUPT20HL2, WDR19, SPDL1, GFRA3, HSF2BP, RO60, SUMO2, CMKLR2, WNK3, PPP1R12A, ZNF260, DCP2, USP33, CDC123, KLHL6, ZNF273, DHTKD1, ERCC6L, ZNF43, TMEM210, GRIK5, ERCC6L2
